Synthesis of PIPs at the Golgi membrane
Homo sapiens, Harmonizome dataset Reactome Pathways 2024

Link: https://reactome.org/PathwayBrowser/#/R-HSA-1660514
Set type: pathway
Association: protein-pathway associations from curated pathways
Measurement: association by literature curation

Genes (18):
OCRL, PIK3R4, FIG4, PI4K2A, PIKFYVE, PIK3C3, VAC14, ARF3, PIK3C2A, PI4K2B, INPP5E, TPTE2, SACM1L, PI4KB, PI4KA, PIK3C2G, TPTE, ARF1
